GO term: phosphatidylethanolamine catabolic process
Species: Rattus norvegicus
Database: Gene Ontology annotations
Description: The chemical reactions and pathways resulting in the breakdown of phosphatidylethanolamine, any of a class of glycerophospholipids in which a phosphatidyl group is esterified to the hydroxyl group of ethanolamine.
Identifier: GO:0046338
Synonyms: phosphatidylethanolamine breakdown; phosphatidylethanolamine catabolism; phosphatidylethanolamine degradation
Parent terms: is a phosphatidylethanolamine metabolic process; is a glycerophospholipid catabolic process
Aspect: biological process
Evidence codes: IDA direct assay; IEA electronic annotation; ISO sequence orthology; ISS sequence or structural similarity

Genes annotated directly (5):
- Pemt (phosphatidylethanolamine N-methyltransferase): involved in, IDA PMID:8344945
- Pla2g15 (phospholipase A2, group XV): involved in, ISS; IEA; ISO
- Pla2g6 (phospholipase A2 group VI): involved in, ISS
- Plb1 (phospholipase B1): involved in, IDA PMID:9442064
- Pnpla8 (patatin like domain 8, phospholipase A2): involved in, ISO
